GO term: regulation of granulocyte chemotaxis
Species: Sus scrofa
Database: Gene Ontology annotations
Description: Any process that modulates the rate, frequency or extent of granulocyte chemotaxis. Granulocyte chemotaxis is the movement of a granulocyte in response to an external stimulus.
Identifier: GO:0071622
Parent terms: is a regulation of leukocyte chemotaxis
Regulates: regulates granulocyte chemotaxis
Child terms with annotated genes: positive regulation of macrophage chemotaxis (11); negative regulation of granulocyte chemotaxis (4); positive regulation of granulocyte chemotaxis (12); regulation of neutrophil chemotaxis (17)
Aspect: biological process
Evidence codes: IBA biological aspect of ancestor; IEA electronic annotation

Genes annotated directly (1):
- CAMK1D (calcium/calmodulin dependent protein kinase ID): involved in, IBA; IEA

Further genes annotated to more specific terms (26):
- TNFSF18 (TNF superfamily member 18)
- CSF1 (colony stimulating factor 1)
- PERP (p53 apoptosis effector related to PMP22)
- MCU (mitochondrial calcium uniporter)
- RARRES2 (retinoic acid receptor responder 2)
- XCL1 (chemokine (C motif) ligand 1)
- CCL19 (C-C motif chemokine ligand 19)
- C5AR2 (complement C5a receptor 2)
- MDK (midkine)
- CD74 (CD74 molecule)
- IL23A (interleukin 23 subunit alpha)
- CMKLR1 (chemerin chemokine-like receptor 1)
- MOSPD2 (motile sperm domain containing 2)
- C3AR1 (complement C3a receptor 1)
- BST1 (bone marrow stromal cell antigen 1)
- DPP4 (dipeptidyl peptidase 4)
- SLIT2 (slit guidance ligand 2)
- C5AR1 (complement C5a receptor 1)
- TNFAIP6 (TNF alpha induced protein 6)
- AKIRIN1 (akirin 1)
- S100A14 (S100 calcium binding protein A14)
- LOC100737180 (C-X-C motif chemokine 17)
- MSTN (myostatin)
- JAM3 (junctional adhesion molecule 3)
- FGD4 (FYVE, RhoGEF and PH domain containing 4)
- LOC110260995 (C-X-C motif chemokine 17-like)
